Gene list: lats2
Species: Homo sapiens
Database: Harmonizome dataset GeneRIF Biological Term Annotations
Description: large tumor suppressor kinase 2. This gene encodes a serine/threonine protein kinase belonging to the LATS tumor suppressor family. The protein localizes to centrosomes during interphase, and early and late metaphase. It interacts with the centrosomal proteins aurora-A and ajuba and is required for accumulation of gamma-tubulin and spindle formation at the onset of mitosis. It also interacts with a negative regulator of p53 and may function in a positive feedback loop with p53 that responds to cytoskeleton damage. Additionally, it can function as a co-repressor of androgen-responsive gene expression. [provided by RefSeq, Jul 2008] (NCBI Entrez Gene Database, 26524)
Set type: biological term
Association: gene-biological term associations from literature-supported statements describing functions of genes
Measurement: association by literature curation

Genes (29):
- TP53 (tumor protein p53)
- YAP1 (Yes1 associated transcriptional regulator)
- TAFAZZIN (tafazzin, phospholipid-lysophospholipid transacylase)
- YY1AP1 (YY1 associated protein 1)
- MIR181B1 (microRNA 181b-1)
- LATS1 (large tumor suppressor kinase 1)
- AURKA (aurora kinase A)
- LZTS1 (leucine zipper tumor suppressor 1)
- MIR135B (microRNA 135b)
- AURKB (aurora kinase B)
- MIR373 (microRNA 373)
- MIR25 (microRNA 25)
- CHEK2 (checkpoint kinase 2)
- FOXP3 (forkhead box P3)
- YWHAQ (tyrosine 3-monooxygenase/tryptophan 5-monooxygenase activation protein theta)
- AR (androgen receptor)
- RB1 (RB transcriptional corepressor 1)
- SNAI1 (snail family transcriptional repressor 1)
- CHEK1 (checkpoint kinase 1)
- AMOTL2 (angiomotin like 2)
- ESR1 (estrogen receptor 1)
- HRAS (HRas proto-oncogene, GTPase)
- MIR93 (microRNA 93)
- PPP1R13B (protein phosphatase 1 regulatory subunit 13B)
- MIR31 (microRNA 31)
- LATS2 (large tumor suppressor kinase 2)
- OR10G2 (olfactory receptor family 10 subfamily G member 2)
- CDKN1A (cyclin dependent kinase inhibitor 1A)
- ZFP36 (ZFP36 zinc finger CCCH-type)
